Organism: Homo sapiens
Source: Human Protein Atlas

Genes (49):
MYO7A, MYH11, MYL4, MYO6, MYL2, MYO1F, MYH8, MYL6B, MYH9, MYO5A, MYO9B, MYO7B, MYL1, MYH7B, MYH14, MYH1, MYL6, MYO18A, MYH2, MYO1G, MYL5, MYH4, MYO3B, MYO16, MYL7,
MYH7, MYH10, MYO1A, MYO1E, MYH6, MYH3, MYO15A, MYO3A, MYL12A, MYL11, MYO1C, MYO10, MYO1B, MYH13, MYO5C, MYL3, MYO5B, MYL9, MYO9A, MYO18B, MYO19, MYO1D, MYL12B, MYH15

Gene class: Myosin
